GO term: regulation of endoribonuclease activity
Species: Escherichia coli K-12
Database: Gene Ontology annotations
Description: Any process that modulates the rate, frequency or extent of the catalysis of the hydrolysis of ester linkages within ribonucleic acid by creating internal breaks.
Identifier: GO:0060699
Parent terms: is a regulation of ribonuclease activity
Aspect: biological process
Evidence codes: IDA direct assay

Genes annotated directly (1):
- rraB (ribonuclease E inhibitor protein B): involved in, IDA PMID:16771842
